WNK2 (WNK lysine deficient protein kinase 2)
Homo sapiens, KEA3, mentha library

Content: binding partners from mentha

Interacting proteins (14):
- PSMC3 (proteasome 26S subunit, ATPase 3)
- TSC22D4 (TSC22 domain family member 4)
- KLHL3 (kelch like family member 3)
- PKM (pyruvate kinase M1/2)
- KLHL2 (kelch like family member 2)
- SGK1 (serum/glucocorticoid regulated kinase 1)
- UBE2I (ubiquitin conjugating enzyme E2 I)
- SPATA1 (spermatogenesis associated 1)
- ATXN1 (ataxin 1)
- ABL1 (ABL proto-oncogene 1, non-receptor tyrosine kinase)
- YWHAZ (tyrosine 3-monooxygenase/tryptophan 5-monooxygenase activation protein zeta)
- WNK1 (WNK lysine deficient protein kinase 1)
- ESS2 (ess-2 spliceosome associated protein)
- FYN (FYN proto-oncogene, Src family tyrosine kinase)
